diadenosine tetraphosphate biosynthetic process
Mus musculus, Gene Ontology annotations

The chemical reactions and pathways resulting in the formation of diadenosine tetraphosphate, a derivative of the nucleoside adenosine with four phosphate groups attached.

Identifier: GO:0015966
Synonyms: diadenosine tetraphosphate anabolism; diadenosine tetraphosphate biosynthesis; diadenosine tetraphosphate formation; diadenosine tetraphosphate synthesis
Parent terms: is a diadenosine polyphosphate biosynthetic process
Aspect: biological process
Evidence codes: IBA biological aspect of ancestor; IEA electronic annotation; ISO sequence orthology; ISS sequence or structural similarity

Genes annotated directly (3):
- Mapk1 (mitogen-activated protein kinase 1): involved in, ISO
- Kars1 (lysyl-tRNA synthetase 1): involved in, ISS; IBA; ISO; IEA
- Gars1 (glycyl-tRNA synthetase 1): involved in, ISS; IEA; ISO
